NONHSAG042717
Homo sapiens, miEAA, NPInter mature

microRNAs (6):
hsa-miR-1271-3p, hsa-miR-182-3p, hsa-miR-302a-3p, hsa-miR-302b-3p, hsa-miR-31-5p, hsa-miR-96-5p
